Relations of Homo sapiens POFUT1 in curated interaction databases, through Pathway Commons

POFUT1 interacts with ACAA2 (BioGRID) [PMID 26344197]; AKT2 (BioGRID) [PMID 21988832]; CCL3 (BioGRID) [PMID 33961781]; CTSS (BioGRID) [PMID 34709727]; DLL1 (HPRD) [PMID 12036964]; DPP4 (BioGRID) [PMID 34709727]; ENO1 (BioGRID) [PMID 22658674]; FAM20C (BioGRID) [PMID 32149426]; FBLN7 (BioGRID) [PMID 33961781]; FBXO2 (BioGRID) [PMID 33961781]; FBXO32 (BioGRID) [PMID 33462405]; FBXO6 (IntAct/BioGRID) [PMID 22268729, 26186194, 28514442, 32409323, 33961781]; H2AX (IntAct/BioGRID) [PMID 20000738]; HSPA9 (BioGRID) [PMID 26344197]; JAG1 (HPRD) [PMID 12036964]; LMBR1L (BioGRID) [PMID 31073040]; LRRC59 (BioGRID) [PMID 34079125]; LRRK2 (IntAct) [PMID 31046837]; MOV10 (BioGRID) [PMID 22658674]; NNT (BioGRID) [PMID 22939629]; NOTCH1 (HPRD) [PMID 12697902]; NXF1 (BioGRID) [PMID 22658674]; PDIA4 (BioGRID) [PMID 34079125]; PRKN (BioGRID) [PMID 35256949, 35509820]; SEC61B (BioGRID) [PMID 34079125].
POFUT1 interacts with SOD1 (BioGRID) [PMID 35831314]; SYNE3 (BioGRID) [PMID 34079125]; TCTN1 (IntAct/BioGRID) [PMID 26638075]; TGOLN2 (BioGRID) [PMID 35696571]; TMEM106B (BioGRID) [PMID 33545068]; TOP3B (BioGRID) [PMID 35748872]; TRIM67 (BioGRID) [PMID 36215168]; VAPA (BioGRID) [PMID 34079125]; VCP (BioGRID) [PMID 29599191]; WDR54 (BioGRID) [PMID 33961781]; YTHDC1 (BioGRID) [PMID 34048709].